RNA metabolic process
Mus musculus, Gene Ontology annotations

The cellular chemical reactions and pathways involving RNA, ribonucleic acid, one of the two main type of nucleic acid, consisting of a long, unbranched macromolecule formed from ribonucleotides joined in 3',5'-phosphodiester linkage.

Identifier: GO:0016070
Synonyms: RNA metabolism
Parent terms: is a nucleic acid metabolic process
Child terms with annotated genes: RNA exon ligation (3); mitochondrial RNA metabolic process (52); tRNA metabolic process (203); RNA catabolic process (206); RNA modification (154); miRNA metabolic process (23); mRNA metabolic process (1582); rRNA metabolic process (229); snRNA metabolic process (51); sno(s)RNA metabolic process (16); RNA biosynthetic process (3492); RNA repair (1); antisense RNA metabolic process (1); RNA decapping (21)
Aspect: biological process
Further genes annotated only to more specific terms: 3664
Evidence codes: IEA electronic annotation; IGI genetic interaction; IMP mutant phenotype; ISO sequence orthology; ISS sequence or structural similarity

Genes annotated directly (3):
- Ddx54 (DEAD box helicase 54): involved in, ISS; IEA; ISO
- Wdr74 (WD repeat domain 74): acts upstream of or within, IMP (occurs in compacted morula) PMID:21799883 | involved in, IEA
- Xrn2 (5'-3' exoribonuclease 2): involved in, IGI with UniProtKB:P40848 PMID:7885830

Genes annotated directly: involved in, IEA (9):
- Hnrnpa1 (heterogeneous nuclear ribonucleoprotein A1)
- Ncbp1 (nuclear cap binding protein subunit 1)
- Rexo2 (RNA exonuclease 2)
- Rnaseh2a (ribonuclease H2, large subunit)
- Tent2 (terminal nucleotidyltransferase 2)
- Toe1 (target of EGR1, member 1 (nuclear))
- Tsn (translin)
- Tut1 (terminal uridylyl transferase 1, U6 snRNA-specific)
- Xrn1 (5'-3' exoribonuclease 1)
